Disease: primary failure of tooth eruption
Species: Homo sapiens
Database: Alliance of Genome Resources disease annotations
Description: A tooth disease characterized by incomplete tooth eruption despite the presence of a clear eruption pathway that has material basis in heterozygous mutation in the PTHR1 gene on chromosome 3p21.31.
Identifier: DOID:0111341
Synonyms: dental noneruption; PFE; Posterior Openbite, Familial; POSTERIOR OPENBITE MALOCCLUSION, FAMILIAL; Primary Failure of Eruption, Nonsyndromic; Primary Retention of Teeth
Parent terms: is a autosomal dominant disease; is a tooth disease
Evidence codes: IAGP association of genotype and phenotype

Associated genes (1):
- PTH1R (parathyroid hormone 1 receptor): implicated, IAGP PMID:19061984; IAGP PMID:24058597; IAGP
